# FAM189B

Organism: Homo sapiens
Source: miEAA, NPInter mature

microRNAs (52):
hsa-miR-103a-2-5p, hsa-miR-106a-3p, hsa-miR-106b-3p, hsa-miR-107, hsa-miR-1275, hsa-miR-1276, hsa-miR-154-3p, hsa-miR-15a-3p, hsa-miR-15b-3p, hsa-miR-16-1-3p, hsa-miR-1825, hsa-miR-195-3p, hsa-miR-198, hsa-miR-20b-3p, hsa-miR-2113, hsa-miR-2115-3p, hsa-miR-214-3p, hsa-miR-2278, hsa-miR-302a-3p, hsa-miR-302b-3p, hsa-miR-302d-3p, hsa-miR-302e, hsa-miR-3125, hsa-miR-3153, hsa-miR-3154,
hsa-miR-3179, hsa-miR-371a-3p, hsa-miR-372-3p, hsa-miR-373-3p, hsa-miR-424-3p, hsa-miR-4257, hsa-miR-4266, hsa-miR-455-3p, hsa-miR-4735-5p, hsa-miR-497-3p, hsa-miR-519d-3p, hsa-miR-520a-3p, hsa-miR-520a-5p, hsa-miR-520b-3p, hsa-miR-520c-3p, hsa-miR-520d-5p, hsa-miR-520e-3p, hsa-miR-525-3p, hsa-miR-526b-3p, hsa-miR-532-3p, hsa-miR-548b-3p, hsa-miR-605-5p, hsa-miR-657, hsa-miR-6838-5p, hsa-miR-761,
hsa-miR-93-3p, hsa-miR-98-5p
